SNU-668
Homo sapiens, Enrichr library DepMap CRISPR GeneDependency CellLines 2023

Set type: genes whose CRISPR knockout reduces the fitness of a cancer cell line
Resource: https://depmap.org/

Genes (490):
AAAS, ADSS2, AGAP9, AK2, AKIRIN1, ALG12, ALG3, ALG5, ANKFY1, ANP32E, ARF1, ARHGAP27, ARHGEF7, ARID2, ARL4A, ARL4D, ARPC2, ARPC5, ASF1B, ATF7IP, ATP23, ATP5ME, ATP5PF, ATP6V0E1, ATXN10,
ATXN7L3B, AURKAIP1, BAZ1B, BCAR3, BOLA3, BRCA1, BRK1, C17orf58, C1QBP, C8orf33, CACNB3, CARM1, CASC3, CAST, CATSPERG, CCDC43, CCL5, CDCA3, CDK6, CELF1, CENPF, CEP295, CEP85, CEPT1, CERS2,
CHD7, CHKA, CHTF18, CHTOP, CIP2A, CIT, CITED4, CKAP2, CKS2, CLCC1, CLK2, CNIH4, CNOT11, CNOT9, COA5, COASY, COIL, COQ2, COQ5, CORO6, COX18, COX5B, COX6B1, COX6C, CPT2,
CRAMP1, CRK, CRTC2, CRTC3, CSH2, CSPG4, CTDSPL2, DDN, DDRGK1, DET1, DHRS13, DLST, DMBT1, DNAJA1, DNAJB1, DNAJB11, DNAJC10, DNLZ, DOLK, DOLPP1, DPM1, DPM2, DPM3, DPPA5, DPY30,
DRG1, DROSHA, DSCC1, DUSP4, DUXA, EAF1, ECHDC2, EEF1AKMT3, EEF1D, EEF1E1, EFNA3, EGLN1, EHMT2, EIF3L, EIF4EBP1, EIF4ENIF1, ELF4, EPOP, ERAL1, ERBB2, FAM229A, FAM50A, FAM91A1, FBXL6, FDX1,
FERMT2, FLCN, FLII, FOXO3, FPGS, FRG2C, FSCN1, FUBP1, GADD45GIP1, GART, GGNBP2, GID8, GJA3, GLI1, GLRX3, GLRX5, GLS, GMNN, GRIN3B, GRSF1, GSDMD, GSTM4, H1-2, H1-3, H1-4,
H2AC21, H2AC25, H2AC7, H2AC8, H2BC10, H2BC17, H2BC18, H2BC26, H3C1, H3C4, H3C7, HADH, HAP1, HAPLN2, HBS1L, HCFC1R1, HDAC4, HECTD1, HEMK2, HES3, HEXIM1, HIGD2A, HJV, HMGN1, HNRNPA1,
HNRNPA1L2, HNRNPA2B1, HOXB7, HOXB9, HOXC10, HSF1, HUS1, ICMT, IGF1R, IGLON5, IL1A, IMPDH2, INHBE, INTS10, INTS14, INTS15, IRS2, ITGA6, ITGAV, ITGB5, IWS1, JMJD6, JUNB, KATNB1, KCNJ9,
KDM5C, KIF18B, KIF27, KIF2C, KLF16, KLF5, KLHL11, KPNA2, KRAS, KRTAP10-1, KRTAP4-3, KRTAP4-8, KRTAP9-6, LACTB, LAMTOR4, LENG8, LGALS3BP, LIAS, LIG1, LIN54, LIN7C, LLPH, LOXL3, LRRC37A2, LRRC43,
LSM12, MAEA, MAN2B1, MAP4K2, MAPKAP1, MARCHF5, MARCHF9, MARK2, MAST1, MED10, MED15, MED19, MED24, MEF2D, MEN1, METTL1, METTL17, METTL23, MIB1, MICOS10, MMACHC, MORF4L1, MPDU1, MPI, MPV17L2,
MROH6, MRPL16, MRPL17, MRPL18, MRPL46, MRPL47, MRPL9, MRPS15, MRPS18B, MRPS26, MRPS30, MRPS31, MRPS35, MRPS6, MRPS7, MSI2, MSL1, MT1X, MT2A, MTA2, MTIF2, MTRF1L, NAA30, NAPRT, NCKAP1,
NDUFA1, NDUFA2, NDUFA6, NDUFA8, NDUFA9, NDUFAF3, NDUFAF4, NDUFB11, NDUFB4, NDUFB5, NDUFB6, NDUFC1, NDUFS3, NDUFV1, NFAT5, NFE2L2, NFE2L3, NFKBIE, NFU1, NISCH, NME2, NOL3, NONO, NPB, NPEPPS,
NUTM2A, OST4, P2RY6, PAK2, PALB2, PARL, PCGF2, PDCD5, PDCD6IP, PDE12, PDS5A, PFAS, PGRMC1, PHF12, PHF20, PIGH, PIGL, PIK3CA, PIK3R4, PLEC, PNISR, PNPO, POLE3, POLR3D, POM121,
PPIH, PRCC, PRPF39, PSAT1, PSMC3IP, PSPC1, PSTK, PTBP1, PTK2, PTMS, PTOV1, PTPN1, PTTG1, PXN, RABL2A, RAD23A, RANBP1, RAPH1, RARS2, RBM10, RBM12, RBM15, RBM23, RCOR2, RDM1,
RELA, REV3L, RFK, RGP1, RHPN1, RICTOR, RNF168, RNF41, RPIA, RPP25L, RPRD2, RRAD, RRAGA, RSAD1, RSRC2, RTRAF, RTTN, SAMD4B, SCAF1, SCAMP4, SCGB1D1, SCGB2A1, SCNM1, SCRN2, SDHAF1,
SEC62, SELENOW, SEPHS2, SERF2, SETDB1, SFR1, SGK1, SHARPIN, SIGLEC11, SIX1, SLC20A1, SLC20A2, SLC25A18, SLC25A38, SLC2A1, SLC33A1, SLC38A2, SLC3A2, SLC4A7, SLC6A17, SLC7A5, SLIRP, SLMAP, SMARCA4, SMIM7,
SNAP29, SOCS3, SPAG5, SPINT1, SPTSSA, SRRD, SSBP3, STAMBP, STAT2, STK40, STN1, SUCLA2, SUCLG1, SUPT20H, SUPT3H, SUZ12, SVBP, TADA2A, TADA3, TAF1D, TAF6L, TAFAZZIN, TCERG1, TDRD10, TECR,
TEDC2, TEFM, TEPSIN, TFAP2A, THAP3, THOC6, THRAP3, TIMM8A, TKT, TLN1, TMEM127, TMEM205, TMEM276, TMEM41B, TNFRSF12A, TNPO1, TOP1MT, TOR2A, TRAF2, TRIR, TRMT10C, TSFM, TTC7A, TUBG2, TUFM,
TXNDC9, UBA5, UBE2H, UBE2S, UBE2Z, UBXN6, UFM1, UQCC3, UQCRQ, USE1, USP17L13, VAT1, VCL, VGLL3, VPS36, VPS37C, VPS8, VTI1B, WDR26, WDR48, WDTC1, WWTR1, XKR8, XRCC2, XYLT2,
YWHAB, YWHAG, ZC3H10, ZC3H13, ZFAND3, ZFP36L2, ZFX, ZNF143, ZNF322, ZNF511, ZNF593, ZNF638, ZNF696, ZNF706, ZZZ3
